glucose-6-phosphate dehydrogenase activity
Aspergillus nidulans FGSC A4, Gene Ontology annotations

Catalysis of the reaction: D-glucose 6-phosphate + NADP+ = D-glucono-1,5-lactone 6-phosphate + NADPH + H+.

Identifier: GO:0004345
Synonyms: 6-phosphoglucose dehydrogenase activity; D-glucose 6-phosphate dehydrogenase activity; G6PDH; glucose 6-phosphate dehydrogenase (NADP) activity; glucose-6-phosphate 1-dehydrogenase activity; NADP-dependent glucose 6-phosphate dehydrogenase activity
Parent terms: is a oxidoreductase activity, acting on the CH-OH group of donors, NAD or NADP as acceptor
Aspect: molecular function
Evidence codes: IBA biological aspect of ancestor; IDA direct assay; IEA electronic annotation; ISS sequence or structural similarity

Genes annotated directly (1):
- gsdA: enables, IDA PMID:8277259; IBA; IEA; ISS
